Organism: Mus musculus
Source: Mouse Genome Informatics, Mammalian Phenotype annotations of single-gene genotypes

Genes whose perturbation gives this phenotype (37):
- Alkbh1 (alkB homolog 1, histone H2A dioxygenase): Alkbh1<tm1Klng>/Alkbh1<tm1Klng> PMID:21072209
- Amer1 (APC membrane recruitment 1): Amer1<tm1.2Nbar>/Y PMID:21571217
- Bmp6 (bone morphogenetic protein 6): Bmp6<tm1Rob>/Bmp6<tm1Rob> PMID:9664685
- Chuk (conserved helix-loop-helix ubiquitous kinase): Chuk<tm1Ver>/Chuk<tm1Ver> PMID:10346820
- Dchs1 (dachsous cadherin related 1): Dchs1<tm1.2Irv>/Dchs1<tm1.2Irv> PMID:21303848
- Dppa4 (developmental pluripotency associated 4): Dppa4<tm1.1Hjf>/Dppa4<tm1.1Hjf> PMID:19332562
- En1 (engrailed 1): En1<tm4(en)Alj>/En1<tm4(en)Alj> PMID:9778510
- Fat4 (FAT atypical cadherin 4): Fat4<tm1.1Hmc>/Fat4<tm1.1Hmc> PMID:21303848
- Fgfr2 (fibroblast growth factor receptor 2): Fgfr2<tm2.3Dsn>/Fgfr2<+> PMID:11274405
- Fgfr3 (fibroblast growth factor receptor 3): Fgfr3<tm1.1Iwa>/Fgfr3<+> PMID:11406607
- Fgfrl1 (fibroblast growth factor receptor-like 1): Fgfrl1<tm1.1Ptew>/Fgfrl1<tm1.1Ptew> PMID:19383940
- Foxc1 (forkhead box C1): Foxc1<tm1Blh>/Foxc1<tm1Blh> PMID:9635428; Foxc1<ch>/Foxc1<ch> PMID:5500588
- Gsk3b (glycogen synthase kinase 3 beta): Gsk3b<tm1Grc>/Gsk3b<tm1Grc> PMID:17293880; Gsk3b<tm1Grc>/Gsk3b<tm1Jrw> PMID:17293880; Gsk3b<tm1Jrw>/Gsk3b<tm1Jrw> PMID:17293880
- Hoxa4 (homeobox A4): Hoxa4<tm1Bhr>/Hoxa4<tm1Bhr> PMID:7809093
- Hs2st1 (heparan sulfate 2-O-sulfotransferase 1): Hs2st1<Gt(pGT1.8TM)ST125Nimr>/Hs2st1<Gt(pGT1.8TM)ST125Nimr> PMID:9637690
- Intu (inturned planar cell polarity protein): Intu<dtm>/Intu<dtm> PMID:25774014
- kkt (kyphoscoliosis kinked tail): kkt/kkt PMID:10656775
- Mllt3 (myeloid/lymphoid or mixed-lineage leukemia; translocated to, 3): Mllt3<tm1Thr>/Mllt3<tm1Thr> PMID:12242306
- Myf5 (myogenic factor 5): Myf5<tm1Jae>/Myf5<tm1Jae> PMID:7720708; Myf5<tm1Jae>/Myf5<tm1Jae> PMID:1423602
- Myf6 (myogenic factor 6): Myf6<tm1Thbr>/Myf6<tm1Thbr> PMID:7720708; Myf6<tm1Wb>/Myf6<tm1Wb> PMID:7588068
- Myog (myogenin): Myog<tm1Whk>/Myog<tm1Whk> PMID:8393145
- Nipbl (NIPBL cohesin loading factor): Nipbl<tm1.2Hpt>/Nipbl<+> PMID:24700590
- Nsd2 (nuclear receptor binding SET domain protein 2): Nsd2<tm1Ykan>/Nsd2<+> PMID:19483677
- Pcgf2 (polycomb group ring finger 2): Pcgf2<tm1Hko>/Pcgf2<tm1Hko> PMID:8625838
- Pds5b (PDS5 cohesin associated factor B): Pds5b<tm1Jmi>/Pds5b<tm1Jmi> PMID:17652350
- Phf14 (PHD finger protein 14): Phf14<tm1Take>/Phf14<tm1Take> PMID:22730381
- Pthlh (parathyroid hormone-like peptide): Pthlh<tm1Hmk>/Pthlh<tm1Hmk> PMID:9751753
- Rnf2 (ring finger protein 2): Rnf2<tm1Hko>/Rnf2<tm1Hko> PMID:12183370
- Six1 (sine oculis-related homeobox 1): Six1<tm1Mair>/Six1<tm1Mair> PMID:12668636
- Smpd3 (sphingomyelin phosphodiesterase 3, neutral): Smpd3<fro>/Smpd3<fro> PMID:8456819
- Sox11 (SRY (sex determining region Y)-box 11): Sox11<tm1Weg>/Sox11<tm1Weg> PMID:15254231
- Sox5 (SRY (sex determining region Y)-box 5): Sox5<tm2.1Vlf>/Sox5<tm2.1Vlf> PMID:18543318
- Sp3 (trans-acting transcription factor 3): Sp3<tm1Sus>/Sp3<tm1Sus> PMID:11472836
- Tcf15 (transcription factor 15): Tcf15<tm1Eno>/Tcf15<tm1Eno> PMID:8955271
- Trps1 (transcriptional repressor GATA binding 1): Trps1<tm1Ymur>/Trps1<tm1Ymur> PMID:17997399
- Vangl2 (VANGL planar cell polarity 2): Vangl2<Lp>/Vangl2<Lp> PMID:13435227
- Wdr19 (WD repeat domain 19): Wdr19<twto>/Wdr19<twto> PMID:22228095

Further genes annotated to more specific terms (1):
- Mef2c (myocyte enhancer factor 2C)

Phenotype: abnormal sternum ossification
anomaly in the process of the formation of the sternum bone by the replacement of cartilage tissue with mineralized bone
Identifier: MP:0008277
Parent terms: is a abnormal endochondral bone ossification
Child terms with annotated genes: failure of sternum ossification (4)
